THAP6
Homo sapiens, miEAA, NPInter mature

microRNAs (9):
- hsa-miR-190a-5p
- hsa-miR-190b-5p
- hsa-miR-219a-5p
- hsa-miR-29a-5p
- hsa-miR-29b-2-5p
- hsa-miR-4782-5p
- hsa-miR-493-5p
- hsa-miR-495-3p
- hsa-miR-5688
